Phenotype: chromosome segregation
Species: Danio rerio
Database: ZFIN single-gene phenotypes, by affected structure or process
Description: The process in which genetic material, in the form of chromosomes, is organized into specific structures and then physically separated and apportioned to two or more sets. In eukaryotes, chromosome segregation begins with the condensation of chromosomes, includes chromosome separation, and ends when chromosomes have completed movement to the spindle poles.
Identifier: GO:0007059
Synonyms: chromosome division
Parent terms: is a cell cycle process
Child terms with annotated genes: spindle assembly (5); chromosome separation (2); nuclear chromosome segregation (11)
Aspect: biological process

Genes whose perturbation gives this phenotype (10):
- ewsr1b (EWS RNA-binding protein 1b): (disrupted) WT + MO1-ewsr1b ZDB-PUB-071009-8
- cdc26 (cell division cycle 26 homolog): (process quality) cdc26<s109/s109> (TL) ZDB-PUB-061227-18
- aurkb (aurora kinase B): (disrupted) aurkb<p63cd/p63cd> (AB) ZDB-PUB-090629-17
- cdc16 (cell division cycle 16 homolog (S. cerevisiae)): (process quality) cdc16<s517/s517> (TL) ZDB-PUB-061227-18
- esco2 (establishment of sister chromatid cohesion N-acetyltransferase 2): (process quality) esco2<hi2865Tg/hi2865Tg> ZDB-PUB-150606-7
- mcm3l (MCM3 minichromosome maintenance deficient 3 (S. cerevisiae), like): (disrupted) mcm3l<p10umal/p10umal> ZDB-PUB-200422-61
- cenpw (centromere protein W): (disrupted) WT + MO2-cenpw ZDB-PUB-110816-18
- ewsr1a (EWS RNA binding protein 1a): (disrupted) WT + MO1-ewsr1a ZDB-PUB-071009-8
- top2a (DNA topoisomerase II alpha): (disrupted) AB + MO1-top2a ZDB-PUB-090424-16; (disrupted) top2a<cz4/cz4> (AB) ZDB-PUB-090424-16
- gcna (germ cell nuclear acidic peptidase): (decreased process quality) gcna<zf3310/zf3310> (AB) ZDB-PUB-191217-6; (decreased process quality) gcna<zf3309/zf3309> (AB) ZDB-PUB-191217-6

Further genes annotated to more specific terms (10):
pdcd2, stil, plk1, dync1li2, aurka, cenpt, mlh1, birc5b, ncapg, dchs1b
